# protein/peptide accumulation: decreased (methyl methanesulfonate)

Organism: Saccharomyces cerevisiae S288C
Source: Saccharomyces Genome Database phenotype annotations

Genes whose perturbation gives this phenotype (34):
- BRE1 (E3 ubiquitin-protein ligase BRE1): null, systematic mutation set PMID:25721128
- BRE5 (Bre5p): null, systematic mutation set PMID:25721128
- BRF1 (transcription factor TFIIIB subunit BRF1): conditional, systematic mutation set, permissive temperature (23°C) PMID:25721128
- CAB3 (phosphopantothenoylcysteine decarboxylase complex subunit CAB3): conditional, systematic mutation set, permissive temperature (23°C) PMID:25721128
- CDC31 (centrin): conditional, systematic mutation set, permissive temperature (23°C) PMID:25721128
- CDC40 (Cdc40p): conditional, systematic mutation set, permissive temperature (23°C) PMID:25721128
- DBP7 (putative ATP-dependent RNA helicase): null, systematic mutation set PMID:25721128
- DIM1 (putative dimethyladenosine transferase): conditional, systematic mutation set, permissive temperature (23°C) PMID:25721128
- DOT1 (histone methyltransferase DOT1): null, systematic mutation set PMID:25721128
- HMX1 (Hmx1p): null, systematic mutation set PMID:25721128
- MBF1 (multiprotein-bridging factor 1): null, classical genetics, decreased induction of Arg4p in a mutant impaired in binding to collided ribosomes upon MMS treatmen PMID:39566505; null, classical genetics, decreased induction of Gcn4p in a mutant impaired in binding to collided ribosomes upon MMS treatmen PMID:39566505; null, classical genetics, decreased induction of the GCN4-lacZ reporter in MMS treated cells compared to the 3-fold induction  PMID:39566505; 3 more
- MMM1 (ERMES complex subunit MMM1): null, systematic mutation set PMID:25721128
- NOG2 (putative GTPase NOG2): conditional, systematic mutation set, permissive temperature (23°C) PMID:25721128
- PAP1 (polynucleotide adenylyltransferase PAP1): conditional, systematic mutation set, permissive temperature (23°C) PMID:25721128
- PRE2 (proteasome core particle subunit beta 5): conditional, systematic mutation set, permissive temperature (23°C) PMID:25721128
- PRP16 (DEAH-box RNA helicase PRP16): conditional, systematic mutation set, permissive temperature (23°C) PMID:25721128
- RCH1 (Rch1p): null, systematic mutation set PMID:25721128
- RFC4 (replication factor C subunit 4): unspecified, classical genetics, methyl methanesulfonate (MMS) treated mutant cells had greatly reduced levels of Rad53 phosphorylati PMID:11340166
- RPL40A (ubiquitin-60S ribosomal protein eL40 RPL40A fusion protein): null, systematic mutation set PMID:25721128
- RPS3 (40S ribosomal protein uS3 RPS3): reduction of function, classical genetics, less dramatic reduction in Gcn4p levels in the single mutant relative to double (rps3-K108E,L113A) a PMID:39566505; reduction of function, classical genetics, dramatic reduction in Gcn4p levels in the mutant upon MMS treatment, a Gcn2-activating stress induce PMID:39566505
- RPS8A (40S ribosomal protein eS8 RPS8A): null, systematic mutation set PMID:25721128
- SKP1 (SCF ubiquitin ligase subunit SKP1): conditional, systematic mutation set, permissive temperature (23°C) PMID:25721128
- SMC2 (condensin subunit SMC2): conditional, systematic mutation set, permissive temperature (23°C) PMID:25721128
- SMP3 (glycosylphosphatidylinositol-alpha 1,2 mannosyltransferase): conditional, systematic mutation set, permissive temperature (23°C) PMID:25721128
- SRB6 (Srb6p): conditional, systematic mutation set, permissive temperature (23°C) PMID:25721128
- SRV2 (adenylate cyclase-binding protein): conditional, systematic mutation set, permissive temperature (23°C) PMID:25721128
- STT3 (dolichyl-diphosphooligosaccharide--protein glycosyltransferase subunit STT3): conditional, systematic mutation set, permissive temperature (23°C) PMID:25721128
- SWI4 (SBF complex DNA-binding subunit SWI4): null, systematic mutation set PMID:25721128
- UBA1 (E1 ubiquitin-activating protein UBA1): conditional, systematic mutation set, permissive temperature (23°C) PMID:25721128
- VPS1 (dynamin-like GTPase VPS1): null, systematic mutation set PMID:25721128
- VPS51 (Vps51p): null, systematic mutation set PMID:25721128
- YJL175W: null, systematic mutation set PMID:25721128
- YOL050C: null, systematic mutation set PMID:25721128
- YTM1 (Ytm1p): conditional, systematic mutation set, permissive temperature (23°C) PMID:25721128

Parent terms: is a protein/peptide accumulation: decreased
